L-histidine catabolic process
Canis lupus familiaris, Gene Ontology annotations

The chemical reactions and pathways resulting in the breakdown of L-histidine.

Identifier: GO:0006548
Synonyms: histidine breakdown; histidine catabolism; histidine degradation
Parent terms: is a amino acid catabolic process; is a aromatic amino acid catabolic process; is a imidazole-containing compound catabolic process; is a proteinogenic amino acid catabolic process
Aspect: biological process
Evidence codes: IBA biological aspect of ancestor; IEA electronic annotation

Genes annotated directly (4):
- AMDHD1 (amidohydrolase domain containing 1): involved in, IEA; IBA
- HAL (histidine ammonia-lyase): involved in, IEA; IBA
- HDC (histidine decarboxylase): involved in, IBA; IEA
- UROC1 (urocanate hydratase 1): involved in, IBA; IEA
